Organism: Drosophila melanogaster
Source: Gene Ontology annotations
Aspect: biological process
Evidence codes: IEA electronic annotation

Genes annotated directly (1):
- yin (yin): involved in, IEA

Further genes annotated to more specific terms (6):
CG2616, CG2930, CG3156, CG9444, Shawn, Tyler

GO term: oligopeptide transmembrane transport
The process in which an oligopeptide is transported across a membrane. Oligopeptides are molecules that contain a small number (2 to 20) of amino-acid residues connected by peptide linkages.
Identifier: GO:0035672
Synonyms: oligopeptide membrane transport
Parent terms: is a oligopeptide transport; is a transmembrane transport
Child terms with annotated genes: dipeptide transmembrane transport (3); tripeptide transmembrane transport (3); oligopeptide export from mitochondrion (1); oligopeptide import across plasma membrane (3)
